Organism: Homo sapiens
Source: ChEA3 tissue library, upper GI
Content: genes co-expressed with the factor in samples of this tissue

Co-expressed genes (300):
FTO, SYTL2, TMEM45A, ADAMTSL3, BLOC1S6, SMAD2, FSIP2, RP11-307I14.2, ZC3H11D, CCDC144A, FAM241A, RPAP2, IGHVII-30-43, SLC11A1, TCAF2, CHST12, DDHD1, CCDC125, TRIM72, KLRD1, PHLDB1, ZNF121, MIPOL1, SULT1B1, ZNF383,
GNRHR2, TSLIG3C, KIAA1328, CYP3A5, FRK, CFLAR, KYNU, ZNF445, SFT2D2, PARP15, LINC02898, TFPI, SPP2, ATP9B, YIPF4, NPY1R, C2CD3, NOPCHAP1, CCDC144BP, ZKSCAN3, FBXO15, TRAPPC3L, CCDC122, MORC4, CLN5,
VPS53, XRCC2, FAM228B, AL354828.1, WDPCP, ZBTB37, RILPL1, PEAK1, MMS22L, SFXN2, OPA3, EIF4A1P9, LCLAT1, ZBTB8B, NEDD4, AC104306.1, RP11-749H20.3, TLCD2, INTU, ZNF500, HLA-DQA1, C5AR2, C1orf146, ZNF224, KLB,
ABCC9, SERTM1, FGF23, SLC35E3, DNAJC10, SLC25A16, ATXN3, SPATA6L, AACS, RAB27A, TMEM212, TBC1D8B, KPNA5, CLN3, SOD2, RPL6P8, PGBD4, ARMC10, ASTN2, ZNF280D, RPS24P17, STPG1, RP11-286N22.8, ZNF471, TRMT9B,
ADAM32, RP11-536C10.3, ACOT11, TTC7B, ICE2, NFX1, KRT18P35, AMN1, ASB4, SZT2, FCAR, PIAS2, RPL18AP16, ZNF37A, RPS18P13, ABCG4, CFAP54, SRD5A1, CYP46A1, GOLGA8G, L2HGDH, ITK, TOR1AIP2, TNFRSF9, PAAF1,
FCRL5, ANKRD30BP2, AP002962.1, ORAI2, ZNF644, DOCK7, SLC9A4, ATXN2, AC131056.6, REL, CCDC169, PUS7L, ARL17A, MS4A14, ZNF765, ERVW-1, ZNF37BP, ZNF440, GABRA6, MRTFB, ZNF891, HNRNPA1P40, SLC24A4, NTRK3, HERC2P8,
RP3-468K18.5, CYSLTR1, MAB21L3, SCLY, RP11-10O17.1, RP11-889L3.4, LRRC69, CGA, LCTL, FRG2, RPS2P55, SAG, CFAP69, PEX26, KCNJ3, RP11-580J4.1, CYB5R5, REXO1L6P, KCNE4, MMP27, GK5, CACNA1A, CFAP251, CDKL5, DNAL1,
TPRXL, GAGE10, SHISA9, RP3-435K13.1, USP33, GJC3, LRRC37A, TTC39B, TPH2, PBLD, GUCA1C, PMS2P10, GYG2P1, CSN2, SNX29P2, OR13C5, CYP4F9P, HERC2P5, RP11-126M14.1, RP11-192H23.4, ARMCX4, REXO1L1P, RP11-54D18.4, HNRNPA1P54, CT45A8,
NF1, XAF1, GOLGA8EP, NXPE3, RP11-347C12.12, ASB3, ZNF793, RP11-274M17.1, BCKDHB, ZNF264, PSG6, PLA2R1, PCDHA4, RASEF, OR4N2, DDX6, RPL21P127, PRDM5, MDM4, FGF5, ARHGEF9, ZNF506, KRTAP4-11, CUL4AP1, SNRPBP1,
ZNHIT1, TMEM91, APOBEC3D, OPHN1, RP11-570J4.2, SLC30A4, MR1, MTHFD2P1, GOLGA8IP, GJC1, ZNF397, GIPR, HTRA4, PPP5D1P, RP11-307A17.2, HTN1, DENND2B, ZNF525, AL136097.1, TNFSF13B, TRABD2A, TMEM121, FBXL18, CTD-3105H18.5, SLC35D4,
SLC9A7, TRIM73, RP11-192C21.3, PDXP, GABPB2, PLA2G4C, GDPGP1, KIR3DX1, ADAMTS4, SAGE1, ZNF774, AP000889.1, FNDC7, SFI1, ATP6V0A2, PRAMENP, RP11-124L9.2, TPP2, ACSM2A, MARK2P10, TRAPPC12, EFCAB8, AGO3, GJA8, CPQ,
OR5A1, KCNJ2, RP13-643D4.1, SPTLC3, CA5B, RP11-68D16.1, LPIN1, RP11-480G7.2, IDO2, ZNF611, KCNV1, HSPA4, CRYBB2P1, AGBL3, NPM1P25, MTND1P23, ZSCAN30, RPL23AP3, KCNJ15, IBA57, ATP6V0D2, ACOT12, BCAS4, RP11-62H7.3, AC009299.4

Transcription factor: ZNF587 (zinc finger protein 587)
